# ZNF687

Organism: Homo sapiens
Source: miEAA, miRTarBase mature

microRNAs (6):
hsa-let-7b-5p hsa-miR-1229-3p hsa-miR-30c-5p hsa-miR-615-3p hsa-miR-877-3p hsa-miR-92a-3p
